PMC153613__F4
Homo sapiens, Harmonizome dataset PFOCR Pathway Figure Associations 2023

Highlights of key changes in cell cycle, differentiation, and metabolism-related transcripts (Pathway Figure Optical Character Recognition, )

Study: PMC153613
Link: https://pfocr.wikipathways.org/figures/PMC153613__F4.html
Set type: pathway

Genes (7):
- DUSP3 (dual specificity phosphatase 3)
- CCND2 (cyclin D2)
- NFATC3 (nuclear factor of activated T cells 3)
- RPS6KA3 (ribosomal protein S6 kinase A3)
- MAPK9 (mitogen-activated protein kinase 9)
- BCL6 (BCL6 transcription repressor)
- CDK4 (cyclin dependent kinase 4)
